MAGEB6 (Homo sapiens): relations recorded in curated interaction databases

MAGEB6 interacts with AGTR1 (IntAct) [PMID 32814053]; APBA2 (IntAct/BioGRID) [PMID 32296183]; ARHGAP25 (IntAct) [PMID 32814053]; ATXN1 (IntAct/BioGRID) [PMID 23275563]; BRK1 (IntAct) [PMID 32814053]; CCT8 (IntAct) [PMID 32814053]; CLN3 (IntAct) [PMID 32814053]; DNM1L (IntAct) [PMID 32814053]; EEF1D (IntAct) [PMID 32814053]; F8 (IntAct) [PMID 32814053]; FMR1 (IntAct) [PMID 32814053]; H2BC21 (IntAct/BioGRID) [PMID 30021884]; HACL1 (IntAct/BioGRID) [PMID 25416956]; HSP90AB1 (IntAct) [PMID 32814053]; HTT (IntAct/BioGRID) [PMID 23275563]; MAGEA1 (IntAct/BioGRID) [PMID 26186194, 28514442, 33961781]; PHC2 (IntAct/BioGRID) [PMID 25416956]; PRDX1 (IntAct) [PMID 32814053]; RNF123 (BioGRID) [PMID 29676528]; ROBO1 (BioGRID) [PMID 32296183]; SERPINA1 (IntAct) [PMID 32814053]; ST3GAL3 (IntAct) [PMID 32814053]; SUPV3L1 (IntAct/BioGRID) [PMID 32296183]; TPPP (IntAct) [PMID 32814053].